Organism: Mus musculus
Source: miEAA, GO Annotations indirect mature

microRNAs (2):
- mmu-miR-340-5p
- mmu-miR-9-5p

microRNA set: histone H4K16 deacetylase activity (GO:0034739)
